Set: Colchicine
Species: Homo sapiens
Database: Harmonizome dataset CTD Gene-Chemical Interactions
Description: An alkaloid that is a carbotricyclic compound comprising 5,6,7,9-tetrahydrobenzo[a]heptalene having four methoxy substituents at the 1-, 2-, 3- and 10-positions as well as an oxo group at the 9-position and an acetamido group at the 7-position. It has been isolated from the plants belonging to genus Colchicum. (Chemical Entities of Biological Interest Ontology, CHEBI_23359)
Link: http://ctdbase.org/detail.go?type=chem&acc=D003078
Set type: chemical
Association: gene-chemical associations by manual literature curation
Measurement: association by literature curation

Genes (64):
GJA1 IL6 IKBKB AVP ACE IL2 NDUFS4 MAPK8 BAX CYP3A4 ABCC4 ABCB11 BCL2L1 F2 ABCC1 NR3C1 VCAM1 FOS SERPINA6 BCL2 JUN PPP1CA TRAF2 TBC1D4 MYT1
CDK5 CD59 CASP9 CSF2 CYP1A1 CRH AHR KRT18 FAS MAPK9 POMC ALB MPO VIP TGFB1 CASP3 PAWR ODC1 ABCB1 CCND1 TNF NFATC4 TNFRSF1A RALBP1 NFKBIA
ABCC3 CDH1 PTK2B ACTA2 RB1 IL1A NOS1 BDNF TP53 TNNI3 FGF2 SPTAN1 MAPT MGMT
